Transcription factor: NANOGNB (NANOG neighbor homeobox)
Species: Homo sapiens
Database: ChEA3 tissue library, fibroblast
Content: genes co-expressed with the factor in samples of this tissue

Co-expressed genes (300):
AQP9, NANOGNBP1, NPTX2, NAGS, TLR2, TIPE3, PSMA6P3, TBX21, ABLIM3, AC073621.2, MYC, ANPEP, IFNL2, TRBV12-5, FKBP5, GLULP5, RNF175, VSTM2L, MT1A, CYP19A1, MICF, ELK3, IFI44, BATF, THBD,
MAPKAPK3, FRMD3, ITPR3, CLUH, IGLL4P, CRYBG1, STEAP1, SULT1D1P, SLC25A39P2, TRNP1, STEAP3, SLC25A22, STEAP1B, WIF1, IL33R, CDH16, ITGA5, TFPI2, INSC, TTLL12, DDX60, GLUL, CIDEA, CYP46A4P, MT2A,
CPNE3, RP11-378I6.3, B3GNT5, RP11-670E13.3, GLYCAM1, OR10AB1P, PTGS1, KCTD12, CCDC86, AKR1C1, SERPINE1, TMCC3, NANOGP7, HIVEP3, TRBV10-3, IGLV3-22, ERGIC1, DUSP5, TSLIG3A, FKBP1A, AC006070.12, FBLN5, MAN1A1, CTC-479C5.6, PHC2,
CHST2, UBE2Q2P9, DEFB134, GNPNAT1, CD7, RP4-808O4.2, IL36R, NRCAM, TRMT6, FAM120A, FERD3L, CTD-2258A20.3, SLC43A3, RP11-1053O12.1, GREB1L, HMGA1, NOL6, SMTN, VARS1, CD109, LRRC59, PTPN1, HPCAL1, AL590763.5, MICD,
CS, COL6A3, EIF4G1, MYBBP1A, AC142525.1, AC063976.2, COL6A1, RP11-1281K21.10, LDLRAD3, HS3ST3A1, HSD3B7, IL1R1, URB1, PES1, RP11-398A8.2, HOXC5, MIOS, EMP1, PXN, TRIM14, HIPK2, NOC2L, PRRX1, PLXNA2, SH2B3,
NTSR1, NRROS, BOP1, OTC, OXSR1, TRIM25, PSME3, AC005102.1, FOXO1B, PAK2, PROB1, CAD, ANO3, TRGV6, HS2ST1, MCL1, TRAM2, CD300LB, GPD2, EGFR, USP12, SPRY2, CNBD1, TBX18, MRGPRE,
TMT1B, PGR, OPN3, FAM180A, POLR1A, PAQR3, NT5E, NUP188, SQOR, ATAD3B, AC103563.7, DHX37, NRP1, TSPY5P, AP001187.11, CARM1, MARS2, IGLVIVOR22-2, METTL9, SEC14L2, CPNE7, AOX1, MYPN, PDCD11, LPXN,
RTL9, RP11-294J22.5, RP11-472G23.3, FAM25A, IL1R2, OAS3, RP11-408I18.9, COX7A2P1, ATAD3A, LTBP1, GNB4, PARP4, KPNA3, PPP2R3A, CTD-2008P7.6, ENPP4, MAP4K4, AC021106.1, EPB41L5, SLC20A1, ARHGAP22, SYNCRIP, CHCHD2P4, ADCY7, NRG2,
PNP, SBSN, FAM167A, TJP2, DNAJC11, IPO7, BICD1P1, OGDH, C11orf97, EFHD2, SORD, PTBP1, E2F4, XPO6, C2CD2, PLEC, ADISSP, MED24, NOLC1, CNR1, EVC, CAMK2N1, PFKM, SLC17A9, VDAC1,
HIP1R, DDX21, DDX39BP2, SSR3, CCND3, ADPRHL1, ITGA2, QSOX2, DARS2, HEATR1, AUP1, SLC38A5, NOP2, DIAPH1, SRPX, LARS2, ADCY3, SF3A1, INSYN2B, CLN6, IRAK1, EHD4, TFDP1, GEMIN4, EIF5A,
FOSL1, TRBV14, MTCO1P12, PABPC4, COX6CP2, BAIAP2L2, STXBP5, MTHFD1, NUS1, PTX4, IMPDH1, PPP6R1, LTA, PWP2, KHSRP, NOP14, CA12, PPRC1, MAOA, UBA1, TMEM201, GATAD2A, MPZ, HADHA, ADGRE5,
GCN1, UBTFL6, PCDHGA12, NCLN, DLAT, KCNIP3, NID1, MRPS2, PHKA1, FHOD1, HLA-DOB, OSBP2, FN1, NAA50, POLR3A, FGF6, MMP19, EPGN, MFN2, RAVER1, EIF3B, SLC6A15, HYCC1, SF1, IL31RA
